Set: GPR3
Species: Homo sapiens
Database: Harmonizome dataset Pathway Commons Protein-Protein Interactions
Description: G protein-coupled receptor 3. This gene is a member of the G protein-coupled receptor family and is found in the cell membrane. G protein-coupled receptors, characterized by a seven transmembrane domain motif, are involved in translating outside signals into G protein mediated intracellular effects. The encoded protein activates adenylate cyclase and modulates amyloid-beta production in a mouse model, suggesting that it may play a role in Alzheimer's disease. [provided by RefSeq, Oct 2012] (NCBI Entrez Gene Database, 2827)
Link: http://www.ncbi.nlm.nih.gov/gene/2827
Set type: interacting protein
Association: protein-protein associations from low-throughput or high-throughput protein-protein interaction data
Measurement: association by data aggregation

Genes (7):
- APP (amyloid beta precursor protein)
- ARRB1 (arrestin beta 1)
- ARRB2 (arrestin beta 2)
- ELAVL1 (ELAV like RNA binding protein 1)
- GNPAT (glyceronephosphate O-acyltransferase)
- RXYLT1 (ribitol xylosyltransferase 1)
- ZNF593 (zinc finger protein 593)
